PTK2
Homo sapiens, Harmonizome dataset Hub Proteins Protein-Protein Interactions

protein tyrosine kinase 2. This gene encodes a cytoplasmic protein tyrosine kinase which is found concentrated in the focal adhesions that form between cells growing in the presence of extracellular matrix constituents. The encoded protein is a member of the FAK subfamily of protein tyrosine kinases but lacks significant sequence similarity to kinases from other subfamilies. Activation of this gene may be an important early step in cell growth and intracellular signal transduction pathways triggered in response to certain neural peptides or to cell interactions with the extracellular matrix. Several transcript variants encoding different isoforms have been found for this gene, but the full-length natures of only three of them have been determined. [provided by RefSeq, Dec 2010] (NCBI Entrez Gene Database, 5747)

Link: http://www.ncbi.nlm.nih.gov/gene/5747
Set type: hub protein
Association: protein-hub protein associations from aggregated protein-protein interaction data
Measurement: association by data aggregation

Genes (152):
ACTN1, ACTN3, AMPH, ANGPTL4, APC, ARHGAP26, ARHGEF7, ARRB1, ASAP1, ATG12, ATP2B4, BCAR1, BIN1, BMX, BST1, CAMK2A, CCNA1, CCR5, CD36, CD4, CD47, CD79B, CDCP1, CDK5, CEP152,
CIB1, CRK, CSF1R, CSK, CSPG4, CXCR4, DCC, DLGAP3, DNM2, DOCK1, EFS, EGFR, ELAVL1, EPHA2, EPHB2, ERBB2, ERBB3, EZR, FARP2, FGR, FLT1, FLT4, FPR3, FYN, GAPDH,
GIT1, GRB2, GRB7, GSK3B, GSN, GZMB, IGF1R, IGHM, INSR, IRS1, ITGA4, ITGAV, ITGB1, ITGB2, ITGB3, ITGB4, ITGB5, ITGB6, ITGB7, ITGB8, JAK2, KCNMA1, KDR, LCK, LPXN,
LYN, MAPK1, MAPK3, MAPK8IP3, MDM2, MET, MICAL1, NABP1, NCK1, NCK2, NEDD8, NEDD9, NEO1, PAK1, PARP1, PCSK1, PDGFRA, PDGFRB, PIAS1, PIK3CA, PIK3CB, PIK3CD, PIK3CG, PIK3R1, PIK3R2,
PIK3R3, PIK3R5, PKD1, PLCG1, PPP1CB, PRKCA, PRKCB, PRKCG, PTEN, PTK2, PTK2B, PTPN1, PTPN11, PTPN12, PTPRH, PXN, RAC1, RB1CC1, RET, RHOU, RIPK1, ROCK1, RRP12, SELE, SH3GL1,
SHC1, SHC2, SHC3, SHC4, SNCA, SOCS2, SORBS1, SRC, STAT1, STAT3, SUMO1, SYK, TGFB1I1, TIA1, TLN1, TNFRSF1A, TNS1, TP53, TRIM21, TRIO, TRIP6, TSC1, TSC2, VCL, WASF2,
WASL, YES1
